# microtubule plus-end directed mitotic chromosome migration

Organism: Candidozyma auris
Source: Gene Ontology annotations
Aspect: biological process
Evidence codes: IEA electronic annotation

The cell cycle process in which chromosomes that are laterally attached to one or more mitotic spindle microtubules migrate towards the spindle equator via plus-end-directed movement along the microtubules. This process is part of mitotic metaphase plate congression.

Genes annotated directly (1):
- B9J08_002503: acts upstream of or within, IEA

Identifier: GO:0099606
Synonyms: plus-end directed chromosome gliding
Parent terms: is a microtubule-based movement; is a chromosome localization; is a establishment of localization in cell; is a establishment of organelle localization; is a mitotic cell cycle process; part of mitotic metaphase chromosome alignment
